nf1
Homo sapiens, Harmonizome dataset GeneRIF Biological Term Annotations

neurofibromin 1. This gene product appears to function as a negative regulator of the ras signal transduction pathway. Mutations in this gene have been linked to neurofibromatosis type 1, juvenile myelomonocytic leukemia and Watson syndrome. The mRNA for this gene is subject to RNA editing (CGA>UGA->Arg1306Term) resulting in premature translation termination. Alternatively spliced transcript variants encoding different isoforms have also been described for this gene. [provided by RefSeq, Jul 2008] (NCBI Entrez Gene Database, 4763)

Set type: biological term
Association: gene-biological term associations from literature-supported statements describing functions of genes
Measurement: association by literature curation

Genes (66):
NFIX SP3 SLC6A4 GDNF SPRED1 MOG SPI1 SUZ12 PTPN11 RAF1 TP53 MIR193B CDKN2B-AS1 RET IGF1R ETS1 NKX2-5 JUN PTBP2 S100B PPP2R2D IRF1 IRF2 PTEN ADAP2
HRAS BCL11A NR3C1 HSF1 UTP6 MTOR NRAS PDGFA PDGFRA CAV1 SLC19A2 IRF8 MSH2 SLC25A5 LRPPRC MIR10B FOS NFIC P2RX1 DYNC1H1 TNFSF10 RNF135 YBX1 DDR2 SDHB
SOX9 CNNM4 RASSF1 SP1 BCL2L1 MAF BRCA1 EGFR ESRRA MIR370 POU2F1 NF1 TERT IDH1 HSD17B7 PGR
